# syncytium formation by plasma membrane fusion (GO:0000768)

Organism: Mus musculus
Source: miEAA, GO Annotations indirect mature

microRNAs (12):
mmu-miR-1903 mmu-miR-216a-5p mmu-miR-216b-5p mmu-miR-290a-5p mmu-miR-292a-5p mmu-miR-3059-5p mmu-miR-320-3p mmu-miR-343 mmu-miR-3473c mmu-miR-491-5p mmu-miR-5129-5p mmu-miR-669n
